tRNA pseudouridine synthase activity
Arabidopsis thaliana, Gene Ontology annotations

Catalysis of the reaction: tRNA uridine = tRNA pseudouridine. Conversion of uridine in a tRNA molecule to pseudouridine by rotation of the C1'-N-1 glycosidic bond of uridine in RNA to a C1'-C5.

Identifier: GO:0106029
Synonyms: transfer ribonucleate pseudouridine synthetase activity; transfer RNA pseudouridine synthetase activity; tRNA-pseudouridine synthase activity; tRNA-uridine isomerase activity; tRNA-uridine uracilmutase activity
Parent terms: is a pseudouridine synthase activity; is a catalytic activity, acting on a tRNA
Child terms with annotated genes: tRNA pseudouridine(38-40) synthase activity (2); tRNA pseudouridine(55) synthase activity (2)
Aspect: molecular function
Evidence codes: IBA biological aspect of ancestor; IEA electronic annotation

Genes annotated directly (3):
- AT2G30320 (Pseudouridine synthase family protein): enables, IBA; IEA
- AT5G35400 (Pseudouridine synthase family protein): enables, IBA
- AT1G76120 (Pseudouridine synthase family protein): enables, IBA

Further genes annotated to more specific terms (3):
AT1G20410, AT3G06950, AT5G14460
